Organism: Homo sapiens
Source: miEAA, miRTarBase mature

microRNAs (94):
hsa-miR-103a-3p, hsa-miR-1260b, hsa-miR-1262, hsa-miR-1267, hsa-miR-138-2-3p, hsa-miR-142-5p, hsa-miR-1468-3p, hsa-miR-148a-5p, hsa-miR-148b-5p, hsa-miR-1537-5p, hsa-miR-15a-5p, hsa-miR-15b-5p, hsa-miR-16-5p, hsa-miR-181c-3p, hsa-miR-195-5p, hsa-miR-200b-3p, hsa-miR-200c-3p, hsa-miR-2053, hsa-miR-27a-3p, hsa-miR-27b-3p, hsa-miR-3117-5p, hsa-miR-3190-5p, hsa-miR-3192-3p, hsa-miR-33a-3p, hsa-miR-3675-3p,
hsa-miR-374b-3p, hsa-miR-383-5p, hsa-miR-3926, hsa-miR-409-3p, hsa-miR-424-5p, hsa-miR-425-5p, hsa-miR-429, hsa-miR-4301, hsa-miR-4517, hsa-miR-452-5p, hsa-miR-4524a-5p, hsa-miR-4524b-5p, hsa-miR-4672, hsa-miR-4676-3p, hsa-miR-4684-5p, hsa-miR-4701-3p, hsa-miR-4762-3p, hsa-miR-4803, hsa-miR-497-5p, hsa-miR-4999-3p, hsa-miR-503-5p, hsa-miR-5189-3p, hsa-miR-545-3p, hsa-miR-548a-5p, hsa-miR-548ab,
hsa-miR-548ad-5p, hsa-miR-548ae-5p, hsa-miR-548ak, hsa-miR-548am-5p, hsa-miR-548ap-5p, hsa-miR-548aq-5p, hsa-miR-548ar-5p, hsa-miR-548as-5p, hsa-miR-548au-5p, hsa-miR-548av-5p, hsa-miR-548ay-5p, hsa-miR-548b-5p, hsa-miR-548bb-5p, hsa-miR-548c-3p, hsa-miR-548c-5p, hsa-miR-548d-5p, hsa-miR-548h-5p, hsa-miR-548i, hsa-miR-548j-5p, hsa-miR-548k, hsa-miR-548l, hsa-miR-548o-5p, hsa-miR-548p, hsa-miR-548s, hsa-miR-548w,
hsa-miR-548y, hsa-miR-5583-3p, hsa-miR-559, hsa-miR-5590-3p, hsa-miR-569, hsa-miR-646, hsa-miR-653-5p, hsa-miR-6736-5p, hsa-miR-6741-5p, hsa-miR-6768-5p, hsa-miR-6771-3p, hsa-miR-6838-5p, hsa-miR-6874-3p, hsa-miR-744-5p, hsa-miR-8054, hsa-miR-877-5p, hsa-miR-889-3p, hsa-miR-892c-3p, hsa-miR-92b-3p

microRNA set: ATP5G3
